Organism: Homo sapiens
Source: Alliance of Genome Resources disease annotations
Evidence codes: IAGP association of genotype and phenotype; IEA electronic annotation

Associated genes (1):
- DYNC1H1 (dynein cytoplasmic 1 heavy chain 1): implicated via orthology, IEA based on DYN1 (Sce), Dync1h1 (Mmu) | implicated, IAGP

Disease: Charcot-Marie-Tooth disease axonal type 2O
A Charcot-Marie-Tooth disease type 2 that has material basis in heterozygous mutation in the DYNC1H1 gene on chromosome 14q32.
Identifier: DOID:0110175
Synonyms: autosomal dominant Charcot-Marie-Tooth disease type 2O; Charcot-Marie-Tooth disease, axonal, autosomal dominant, type 2O; Charcot-Marie-Tooth neuropathy, axonal, type 2O; CMT2O
Parent terms: is a Charcot-Marie-Tooth disease type 2; is a autosomal dominant disease
